regulation of membrane potential
Sus scrofa, Gene Ontology annotations

Any process that modulates the establishment or extent of a membrane potential, the electric potential existing across any membrane arising from charges in the membrane itself and from the charges present in the media on either side of the membrane.

Identifier: GO:0042391
Parent terms: is a regulation of biological quality
Child terms with annotated genes: action potential (72); regulation of membrane depolarization (22); stabilization of membrane potential (1); negative regulation of membrane potential (5); positive regulation of membrane potential (2); regulation of mitochondrial membrane potential (24); membrane depolarization (42); regulation of resting membrane potential (5); regulation of postsynaptic membrane potential (63); membrane hyperpolarization (3); regulation of membrane repolarization (18); membrane repolarization (16); regulation of cardiac muscle cell membrane potential (3); modulation of excitatory postsynaptic potential (11); regulation of action potential (29); regulation of presynaptic membrane potential (15); regulation of membrane hyperpolarization (2)
Aspect: biological process
Evidence codes: IBA biological aspect of ancestor; IEA electronic annotation

Genes annotated directly (1):
- CAV3 (caveolin 3): involved in, IBA; IEA

Genes annotated directly: involved in, IBA (13):
- CHRNA7 (cholinergic receptor nicotinic alpha 7 subunit)
- PIEZO2 (piezo type mechanosensitive ion channel component 2)
- PIEZO1 (piezo type mechanosensitive ion channel component 1)
- KCNH4 (potassium voltage-gated channel subfamily H member 4)
- KCNH5 (potassium voltage-gated channel subfamily H member 5)
- POPDC3 (popeye domain cAMP effector 3)
- KCNMA1 (potassium calcium-activated channel subfamily M alpha 1)
- KCNH7 (potassium voltage-gated channel subfamily H member 7)
- POPDC1 (popeye domain cAMP effector 1)
- KCNH3 (potassium voltage-gated channel subfamily H member 3)
- KCNH1 (potassium voltage-gated channel subfamily H member 1)
- POPDC2 (popeye domain cAMP effector 2)
- KCNH8 (potassium voltage-gated channel subfamily H member 8)

Genes annotated directly: involved in, IEA (27):
ABCB5, CACNA1G, CACNA1H, CHRNA1, GBA1, GRIN1, GRM1, HCN1, HCN2, HCN3, HCN4, KCNA1, KCNE1, KCNH2, KCNJ11, KCNJ13, KCNK16, KCNQ1, KIF5B, LOC100512810, LRRK2, NALCN, NEDD4, NEDD4L, SCN10A,
SCN11A, SLC39A8

Further genes annotated to more specific terms (194):
ABCD1, ADRB2, AKAP6, AKAP9, ALB, ANK2, APP, ASIC3, ASIC5, ATP1A1, ATP1B1, ATP1B2, ATP2A2, ATP5IF1, BAX, BCO2, BEGAIN, BNIP3, BOK, CACNA1A, CACNA1B, CACNA1C, CACNA1D, CACNA1F, CACNA1I,
CACNA2D1, CASQ2, CCN6, CDK5RAP1, CFTR, CHRNA10, CHRNA2, CHRNA3, CHRNA4, CHRNA5, CHRNA6, CHRNA9, CHRNB1, CHRNB2, CHRNB3, CHRND, CHRNG, CLCN2, CNTNAP1, CTNNA3, CUX2, DSC2, DSP, FMR1, GABRA1,
GABRA3, GABRA4, GABRA5, GABRA6, GABRB1, GABRB3, GABRE, GABRG1, GABRG2, GABRG3, GABRR1, GJA5, GLRA1, GLRA2, GLRA3, GLRB, GNA11, GNA15, GRIA1, GRIA3, GRIA4, GRID1, GRID2, GRIK2, GRIK3,
GRIK5, GRIN2A, GRIN2B, GRIN2C, GRIN2D, GRIN3A, GRIN3B, GRM5, HTR3A, IFI6, INSYN1, JUP, KCNA10, KCNA3, KCNA4, KCNA6, KCNA7, KCNB1, KCNB2, KCNC1, KCNC2, KCNC3, KCNC4, KCND1, KCND2,
KCNE2, KCNE4, KCNE5, KCNF1, KCNG1, KCNG2, KCNG3, KCNG4, KCNJ2, KCNJ5, KCNJ8, KCNJ9, KCNK1, KCNK13, KCNK3, KCNK9, KCNMB1, KCNMB2, KCNMB3, KCNMB4, KCNQ3, KCNS1, KCNS2, KCNV1, KCNV2,
KCTD7, KDSR, LOC100525376, LOC100620627, MAPK8IP2, MLLT11, MPP2, MTOR, MUL1, NALF1, NLGN1, NPAS4, NPFF, NPPA, NPR2, NPS, OPRD1, P2RX1, P2RX2, P2RX3, P2RX4, P2RX5, P2RX6, P2RX7, PID1,
PINK1, PIP5KL1, PKP2, PRELID1, PTPN3, RANGRF, RGS7BP, RNF122, RNF207, RYR2, SCN1B, SCN2A, SCN2B, SCN3A, SCN3B, SCN4A, SCN4B, SCN5A, SCN8A, SCN9A, SHANK1, SLC24A4, SLC26A3, SLC4A11, SLC4A3,
SLC8B1, SMAD7, SOD1, SRC, STOX1, SUMO1, TMEM108, TMEM161B, TMEM25, TRDN, TREM2, TRPC4, TRPM4, TRPV4, UCP2, VCP, VPS54, WNT7A, YWHAH
